phosphatidic acid metabolic process
Drosophila melanogaster, Gene Ontology annotations

The chemical reactions and pathways involving phosphatidic acid, any derivative of glycerol phosphate in which both the remaining hydroxyl groups of the glycerol moiety are esterified with fatty acids.

Identifier: GO:0046473
Synonyms: phosphatidic acid metabolism
Parent terms: is a glycerophospholipid metabolic process
Child terms with annotated genes: phosphatidic acid biosynthetic process (7)
Aspect: biological process
Evidence codes: IMP mutant phenotype

Genes annotated directly (1):
- Seipin (seipin): involved in, IMP PMID:21533227

Further genes annotated to more specific terms (7):
- Agpat2 (1-Acylglycerol-3-phosphate O-acyltransferase 2)
- Agpat1 (1-Acylglycerol-3-phosphate O-acyltransferase 1)
- CG34384 (uncharacterized protein)
- puml (pummelig)
- Pld (Phospholipase D)
- rdgA (retinal degeneration A)
- Dgk (Diacyl glycerol kinase)
